GO term: clathrin coat of coated pit
Species: Dictyostelium discoideum
Database: Gene Ontology annotations
Description: The coat found on coated pits and the coated vesicles derived from coated pits; comprises clathrin and the AP-2 adaptor complex.
Identifier: GO:0030132
Parent terms: is a clathrin coat; is a plasma membrane protein complex; part of clathrin-coated pit
Child terms with annotated genes: AP-2 adaptor complex (7)
Aspect: cellular component
Evidence codes: IC inferred by curator; IDA direct assay; IEA electronic annotation

Genes annotated directly (8):
- chcA (clathrin heavy chain): part of, IEA
- DDB_G0287325 (hypothetical protein): part of, IC PMID:22992464
- ap1b1 (adaptor-related protein complex 1, beta 1 subunit): part of, IC PMID:22992464
- clc (clathrin light chain): part of, IEA
- ap2a1-2 (adaptor-related protein complex 2, alpha subunit): part of, IDA PMID:22992464
- ap2a1-1 (adaptor-related protein complex 2, alpha subunit): part of, IDA PMID:22992464
- ap2s1 (adaptor-related protein complex 2, sigma 1 subunit): part of, IC PMID:22992464
- apm2 (clathrin-adaptor medium chain AP-2): part of, IC PMID:22992464

Further genes annotated to more specific terms (1):
epnA
